Organism: Homo sapiens
Source: miEAA, miRPathDB Reactome mature

microRNAs (47):
hsa-let-7b-5p, hsa-miR-100-5p, hsa-miR-130b-3p, hsa-miR-138-5p, hsa-miR-145-5p, hsa-miR-15b-5p, hsa-miR-184, hsa-miR-185-5p, hsa-miR-186-5p, hsa-miR-192-5p, hsa-miR-193a-3p, hsa-miR-193b-3p, hsa-miR-206, hsa-miR-208a-3p, hsa-miR-208b-3p, hsa-miR-20a-5p, hsa-miR-212-3p, hsa-miR-215-5p, hsa-miR-22-3p, hsa-miR-24-3p, hsa-miR-29a-3p, hsa-miR-30c-5p, hsa-miR-324-5p, hsa-miR-331-3p, hsa-miR-34a-5p,
hsa-miR-34b-5p, hsa-miR-365a-3p, hsa-miR-378a-3p, hsa-miR-423-3p, hsa-miR-4295, hsa-miR-449a, hsa-miR-451a, hsa-miR-4524a-5p, hsa-miR-4524b-5p, hsa-miR-4649-5p, hsa-miR-5003-5p, hsa-miR-503-5p, hsa-miR-5092, hsa-miR-615-3p, hsa-miR-622, hsa-miR-651-3p, hsa-miR-653-5p, hsa-miR-6729-5p, hsa-miR-708-5p, hsa-miR-92a-3p, hsa-miR-95-3p, hsa-miR-99a-5p

microRNA set: G1/S Transition
